microRNA set: paraspeckles
Species: Homo sapiens
Database: miEAA, miRPathDB GO Cellular component mature

microRNAs (5):
- hsa-miR-513a-5p
- hsa-miR-193b-3p
- hsa-miR-1296-5p
- hsa-miR-7161-3p
- hsa-miR-615-3p
